Organism: Gallus gallus
Source: Gene Ontology annotations
Aspect: biological process
Evidence codes: IEA electronic annotation; ISS sequence or structural similarity

Genes annotated directly (3):
- ATVR1 (serine/threonine-protein kinase receptor): involved in, IEA; ISS PMID:10885742
- TGFB2 (transforming growth factor beta 2): involved in, IEA
- EMP2 (epithelial membrane protein 2): involved in, IEA

Further genes annotated to more specific terms (1):
- TWIST1 (twist family bHLH transcription factor 1)

GO term: positive regulation of cardiac epithelial to mesenchymal transition
Any process that starts or increases the rate, frequency or extent of cardiac epithelial to mesenchymal transition, a transition where a cardiac epithelial cell loses apical/basolateral polarity, severs intercellular adhesive junctions, degrades basement membrane components and becomes a migratory mesenchymal cell.
Identifier: GO:0062043
Parent terms: is a positive regulation of epithelial to mesenchymal transition; is a regulation of cardiac epithelial to mesenchymal transition
Regulates: positively regulates cardiac epithelial to mesenchymal transition
Child terms with annotated genes: positive regulation of endocardial cushion to mesenchymal transition (1); positive regulation of epithelial to mesenchymal transition involved in endocardial cushion formation (1)
